Organism: Homo sapiens
Source: Enrichr library Rummagene transcription factors
Set type: gene sets mined from supplementary tables of open-access papers
Resource: https://rummagene.com/

Genes (1466):
AACS AARS1 AARS2 ABCA13 ABCC4 ABCD1 ABHD4 ABL1 ABL2 ACACA ACAT2 ACBD5 ACSF2 ACSL1 ACTG1 ACTR1A ACTR2 ACVR1B ADAM17 ADAMTS5 ADAMTSL4 ADGRF4 ADGRG3 ADGRL1 ADM2
ADPRHL1 ADPRM AFAP1 AFF4 AGFG1 AGPAT1 AIF1L AKAP12 AKR1C1 AKR1C2 AKR1C3 AKR1C4 ALDH1B1 ALDH1L2 ALDH3A1 ALDH9A1 ALDOC ALPG ALPI ALPP AMFR AMIGO2 AMMECR1L AMOTL2 AMPD3
ANGPTL4 ANKRD11 ANKRD26 ANKRD27 ANKRD33B ANLN ANO2 ANPEP ANTXR2 ANXA1 ANXA6 ANXA8 ANXA8L1 AP1AR AP1M2 AP3M1 AP3S2 APOBEC3B APOBEC3D APOBEC3F APOBEC3G APOBEC3H APOC3 APOLD1 AREG
ARF1 ARFRP1 ARHGAP28 ARHGAP31 ARHGAP39 ARHGAP5 ARHGEF3 ARID3A ARL13B ARL4D ARPC3 ARPC5 ARPIN ARRDC4 ASB1 ASB9 ASF1B ASNS ASPH ASRGL1 ASS1 ATAD1 ATF5 ATP13A3 ATP2B4
ATP6V0E1 ATP6V1B1 ATP8B1 ATP8B3 ATXN7L3B AURKA AVL9 AXL B3GALT6 B4GALNT2 BABAM1 BACE2 BACH1 BAD BAG1 BCAM BCL2L11 BCL2L15 BDKRB2 BEAN1 BEST1 BIRC2 BIRC5 BLTP3A BNC2
BRK1 BRSK1 BTBD10 BTRC BUB1B C1QTNF6 C1R C4A C4B C4BPA C4B_2 CABLES2 CACNA1G CAMTA2 CANT1 CAPN15 CARD6 CARS1 CARS2 CASD1 CASP1 CATSPER2 CAV1 CAVIN1 CBFA2T2
CBS CC2D2A CCDC117 CCDC174 CCDC59 CCDC80 CCDC81 CCDC91 CCL26 CCN1 CCNB1 CCNB2 CCNF CCNT1 CCNT2 CCNYL1 CCNYL2 CCNYL3 CCS CD22 CD24 CD44 CD46 CD82 CDC20
CDC25C CDC37L1 CDC40 CDC6 CDCA2 CDCA3 CDCP1 CDH1 CDH13 CDH5 CDK1 CDK17 CDK18 CDK2 CDK8 CDKN2C CDKN3 CDYL2 CEACAM21 CELSR2 CENPA CENPI CENPK CEP120 CEP41
CEP63 CEP68 CEP95 CFH CFL2 CHAC1 CHAC2 CHDH CHEK2 CHIC2 CHMP2B CHP1 CHTF18 CHUK CILK1 CKMT1A CKMT1B CKS2 CLASP2 CLBA1 CLDN1 CLIC3 CLIP2 CLIP4 CLPTM1
CLTRN CMC4 CMYA5 CNGB1 CNIH2 CNN3 CNPY4 CNTRL COG2 COL12A1 COL15A1 COL17A1 COL1A1 COL4A1 COL4A6 COL9A2 COQ8A COTL1 COX7C CPD CPEB2 CPLANE2 CPNE2 CPNE3 CRABP2
CRACD CRACDL CRAMP1 CREBRF CRKL CRY2 CRYZ CSDC2 CSF1R CSGALNACT2 CSNK1G3 CSRP2 CSTPP1 CTSL CTSV CXCL1 CXCL2 CXCL3 CYFIP1 CYGB CYP11A1 CYP1A1 CYP1B1 CYP26B1 CYP2S1
CYRIB DAB2 DAPP1 DBNDD2 DBNL DCAF11 DCAF17 DCAF4 DCAF4L1 DCAF4L2 DCBLD2 DCLRE1A DCN DCP1B DCP2 DCTPP1 DCUN1D3 DDI2 DDIT3 DDR1 DDX39A DENND1B DET1 DGKA DGKE
DGKH DHCR24 DHCR7 DHFR DHFR2 DHRS2 DHRS4 DHRS4L1 DHRS4L2 DHTKD1 DICER1 DLG3 DLGAP5 DLX3 DMBT1 DMD DMPK DNAH1 DNAJA1 DNAJA3 DNAJB1 DNAJC27 DOK3 DPYSL3 DRC12
DTD2 DTX4 DUS4L DUSP11 DUSP2 DUSP4 DUSP5 DUSP6 DUSP9 EAF1 ECM2 EDN1 EDN2 EDRF1 EEPD1 EFEMP1 EFHD1 EFNA1 EFNA4 EFR3B EFTUD2 EHD4 EHF EHMT2 EI24
EIF3L ELFN1 ELK1 ELK3 ELMO3 EMC1 EMP1 EMP2 ENC1 ENTPD4 ENTPD6 ENTPD8 EOGT EPB41 EPB41L4A EPRS1 EPS15L1 EPS8L3 ERCC6L EREG ERG28 ERMP1 ERN1 ERP29 ERRFI1
ESCO2 ESPN ETV5 EZH1 F11R F3 FAAP24 FADS2 FAM131A FAM135A FAM167A FAM219A FAM234B FAM3A FANCB FARP1 FASN FBLN5 FBXL20 FBXL5 FBXO17 FBXO33 FCMR FDFT1 FEM1B
FERMT2 FERMT3 FGD4 FGD6 FGF2 FGFBP1 FGR FHIP1A FHIP2A FKBP1A FKBP1C FLOT2 FLRT1 FMNL2 FNDC3A FNDC3B FNIP1 FOSB FOSL1 FOXK1 FOXL1 FOXM1 FOXN1 FOXO3 FOXO6
FOXRED2 FRRS1 FST FTL FXYD3 FZD4 FZR1 G3BP2 GADD45A GADD45B GAL3ST1 GAREM1 GAS7 GBE1 GBP1 GBP2 GBP3 GCOM1 GDF15 GDPD5 GEMIN6 GFOD1 GFPT1 GFUS GIN1
GINS4 GIPC3 GLA GLRX GLUL GMNN GMPPA GNPDA1 GNPTAB GNS GOSR1 GPCPD1 GPD2 GPNMB GPR161 GPR17 GPR3 GPRC5A GPRIN2 GPT2 GRAMD1B GRHL3 GRIP2 GRPEL2 GSDME
GSTK1 GSTM1 GSTM2 GSTM4 GSTM5 GSTT2 GSTT2B GTF2F1 GTF3A GTF3C2 GTPBP10 GTPBP2 GTSE1 GXYLT1 GYS1 H1-0 H1-3 H1-4 H2AC4 H2AC7 H2AC8 H2AX H2BC11 H2BC13 H2BC18
H2BC5 H3C13 H3C14 H3C15 H3C2 H4C1 H4C11 H4C12 H4C13 H4C14 H4C15 H4C16 H4C2 H4C3 H4C4 H4C5 H4C6 H4C8 H4C9 HADHA HDAC5 HDAC9 HDDC3 HES2 HFE
HHIPL2 HIKESHI HINFP HIP1 HIPK1 HJURP HMGA2 HMGB3 HMGN1 HNF4A HNRNPA1 HNRNPA1L2 HNRNPA1L3 HNRNPAB HOGA1 HOXB13 HOXB8 HOXB9 HOXC6 HPRT1 HSD11B1 HSD17B12 HSPA1A HSPA1B HSPA2
HSPA8 HSPB7 HSPB8 HTATSF1 HTR1D HYAL1 HYCC2 ICAM5 ICE1 IDO1 IFFO2 IFI35 IFI44 IFIT3 IFRD1 IFT88 IGF1R IGF2R IGFBP1 IGFBP3 IGFBP4 IGHMBP2 IGSF3 IL1A IL1B
IL1RAP IL24 IL33R IL6ST ILRUN INCENP ING4 INHBB INO80D INSIG1 IPMK IPO9 IPPK IQCB1 IQCN IRAK2 IRGQ IRS1 IRS2 ISCA1 ITFG2 ITGA2 ITGA5 ITGB8 ITSN2
JADE3 JMJD1C JMY KANK4 KBTBD4 KCNH5 KCNJ12 KCNJ18 KCNK5 KCNQ1 KCTD10 KCTD5 KDELR2 KDELR3 KDM1B KDM7A KIAA0753 KIAA1755 KIAA1958 KIF18B KIF20A KIF21B KIF3B KIF4A KIF4B
KIR2DL1 KIR2DL2 KIR2DL3 KIR2DL4 KIR2DL5A KIR2DL5B KIR2DP1 KIR2DS1 KIR2DS2 KIR2DS3 KIR2DS4 KIR2DS5 KIR3DL1 KIR3DL2 KIR3DL3 KIR3DP1 KIR3DS1 KIRREL1 KLF11 KLF15 KLHDC7A KLHL15 KLK10 KLRG2 KNSTRN
KPNA2 KREMEN1 KRT15 KRT17 KRT18 KRT8 KYAT3 L1CAM LACC1 LAMA1 LAMA4 LAMP1 LAMTOR3 LARS2 LATS1 LATS2 LBH LCN2 LDLRAD3 LEO1 LFNG LGALS3 LGR6 LHFPL2 LHPP
LHX6 LIG3 LIMA1 LIPE LIPH LITAF LMBRD2 LMO1 LMO4 LMTK1 LONRF1 LONRF3 LOX LPCAT3 LPIN1 LPXN LRATD2 LRG1 LRIG1 LRIG2 LRIG3 LRP6 LRRC27 LRRC58 LRRC59
LSG1 LSM14B LSS LTK LUM LURAP1L LXN LY6D LYSET LYST MAFG MAGED2 MAN1B1 MANBA MANF MAOB MAP1A MAP3K5 MAP3K9 MAPK13 MAPK1IP1L MAPK4 MAPK6 MAPKAP1 MAPKAPK2
MAPKAPK5 MAPT MARCKS MARCKSL1 MARK4 MATN2 MBD6 MBNL2 MCAM MCCC2 MCUB MDM4 ME3 MED10 MED12 MED30 MED6 MEF2A MEF2D MELK MEOX1 MET METAP1 METTL1 METTL16
MFHAS1 MFNG MFSD8 MGST1 MGST3 MICA MICB MIER2 MIGA1 MINDY2 MIX23 MKI67 MKNK1 MKRN3 MLEC MLLT10 MMAB MMP24 MMP7 MMS22L MOAP1 MORF4L2 MORN4 MOSMO MOSPD2
MPI MPST MPZL2 MRNIP MRPL11 MRPL18 MRPL9 MRPS33 MRRF MRS2 MSMO1 MSN MSRB1 MST1 MST1L MT1X MT2A MTF1 MTF2 MTHFD2 MTMR3 MTMR9 MTURN MUC13 MUC16
MUC5B MVK MVP MXD3 MXD4 MXI1 MYBL2 MYD88 MYLK MYO10 MYO15B MYO1A MYO1G MYO9B MYORG MYZAP NABP2 NACC2 NAGA NAT1 NAT2 NAXD NAXE NBEAL1 NCAPD2
NCAPH NCCRP1 NCOA7 NDC1 NDEL1 NDUFA1 NEBL NECAB2 NECAP1 NEDD9 NEFH NEU3 NFE2 NHERF1 NHSL1 NIP7 NKAPD1 NOC3L NOTCH3 NPNT NPR1 NPTN NPTX1 NPTXR NPY4R
NPY4R2 NQO1 NR1D2 NR2C2 NRDE2 NREP NRGN NRM NRP1 NSRP1 NT5DC2 NT5E NTN4 NUAK1 NUCB1 NUF2 NUP210 NUSAP1 NXT2 OAS3 OASL OBSL1 OGDH OGDHL OGT
OIP5 OLAH OLFML1 OLFML2A OLR1 OPN3 ORC1 ORC3 OSGIN2 OSMR OTUD6B P2RX1 P2RY6 P3H3 PABPC4 PADI2 PADI3 PAGR1 PALM PAOX PARD6B PARP14 PC PCBD1 PCK2
PCLAF PCNX2 PCSK1 PCSK9 PCYOX1L PDCD11 PDE10A PDE2A PDE4D PDE9A PDHX PDK4 PDZD11 PDZD7 PDZK1 PDZK1IP1 PDZK1P1 PEDS1 PEDS1-UBE2V1 PER2 PFDN2 PGGHG PGM1 PGM3 PGPEP1
PGS1 PHEX PHKB PHLDA1 PHLDB1 PHLDB2 PHOSPHO1 PIBF1 PIEZO2 PIF1 PIK3CD PIM1 PIMREG PITPNC1 PKD1 PLAU PLCD4 PLCH2 PLCL2 PLCXD1 PLD2 PLEKHA4 PLEKHB2 PLIN2 PLK1
PLXDC1 PLXNA2 PMAIP1 PMM2 POFUT2 POFUT3 POLE POLR2M POU5F1 POU5F1B PPAT PPCS PPIP5K1 PPM1K PPP1R14B PPP1R15A PPP1R26 PPP1R37 PPP1R3B PPP2R2B PPT1 PRDM8 PREB PRKAA2 PRKG1
PRMT7 PRNP PRPF3 PRPF6 PRPS1 PRPS2 PRR13 PRR5 PRSS23 PRTG PRXL2B PSAT1 PSCA PSD4 PSKH1 PSMB5 PSMB8 PSMB9 PSME2 PSPH PSRC1 PTAFR PTBP1 PTBP2 PTCH1
PTMA PTMS PTPA PTPN12 PTPN21 PTPN4 PTPRB PTPRJ PTPRM PTTG1 PTTG2 PTTG3P PXK PYGL PYROXD1 QPRT QSOX1 R3HDM1 RAB11FIP1 RAB11FIP4 RAB12 RAB26 RAB27B RAB2A RAB32
RAB8B RAET1E RAET1G RAET1L RANBP2 RARRES1 RARRES2 RASGEF1A RASSF5 RBCK1 RBM12 RBM15 RBMS1 RBMX RBP1 RBSN RCC1 RCE1 RENBP RFLNB RGMB RGS3 RHBDD1 RHNO1 RHOA
RHOG RHOU RHOV RIC1 RICTOR RITA1 RMND5A RND1 RNF14 RNF169 RNF2 RNF208 RNF214 RNF24 RNF41 RNF6 RNFT2 RNH1 RNMT ROBO1 RP9 RPGR RPIA RPL36A RPL36AL
RPS27L RPS6KA1 RPSA RPSA2 RREB1 RS1 RSL24D1 RTN2 RTN3 RUFY2 RUNX1 S100A2 S100A4 S100PBP SAA1 SAA2 SACK1D SAMD8 SAMD9L SAMHD1 SAPCD2 SBDS SBF2 SCARA3 SCD
SCIN SCML2 SCNN1A SCUBE1 SEC14L1 SEC24D SEC61A1 SEC61B SECISBP2 SELENBP1 SELENON SELENOP SEMA4B SEMA4C SEMA4D SEMA7A SENP5 SEPSECS SERF1A SERF1B SERINC1 SERPINE1 SERPINE2 SESN2 SETDB1
SFT2D3 SGPL1 SH2B3 SH2D5 SH3BGRL SH3BP1 SH3BP2 SH3RF1 SH3YL1 SHB SHMT2 SIK3 SINHCAF SIX2 SKP2 SLC10A3 SLC12A3 SLC15A3 SLC16A7 SLC1A5 SLC20A1 SLC22A15 SLC25A13 SLC25A3 SLC25A35
SLC25A36 SLC25A39 SLC25A45 SLC27A2 SLC28A1 SLC2A14 SLC2A3 SLC2A5 SLC2A6 SLC30A1 SLC31A1 SLC35E2A SLC35E2B SLC37A4 SLC38A12 SLC39A1 SLC39A6 SLC43A1 SLC43A3 SLC51B SLC5A6 SLC6A12 SLC6A9 SLC7A11 SLC9A1
SLCO2B1 SLF1 SLX1A SLX1B SMC1A SMOC1 SMOX SMPD1 SMPD2 SMPDL3B SMS SNCA SNRNP200 SNRNP25 SNRNP35 SNRPD3 SORCS2 SOWAHC SP4 SPAG5 SPATA2 SPECC1L SPINK5 SPOCD1 SPOPL
SPRED2 SPRY2 SPRY4 SPTSSA SQLE SRD5A1 SREBF1 SRGAP1 SRGAP3 SRI SRM SRRM3 SRRM4 SSBP3 SSH2 ST14 ST6GAL1 ST6GALNAC4 STAR STARD4 STARD8 STC2 STEAP3 STEAP4 STIL
STK38 STK39 STK40 STRA6 STXBP3 STXBP6 SUCLA2 SULT1A1 SULT1A2 SULT1A3 SULT1A4 SUN1 SUOX SURF4 SYCE2 SYNC SYNPO SYT12 TACC1 TAF12 TAF1A TAF4B TAGLN2 TAMM41 TANC2
TAPBPL TARS1 TATDN2 TBC1D1 TBC1D5 TBC1D8 TBCEL TCF7L2 TCFL5 TEAD2 TENT5B TEX2 TFAP4 TFPI TGFA TGFBR2 TGFBR3 TGIF1 TGM1 TGOLN2 THBS3 TICRR TIPARP TIPE1 TJP3
TK1 TLE2 TMC7 TMED4 TMED5 TMEM116 TMEM135 TMEM143 TMEM14B TMEM14C TMEM14DP TMEM14EP TMEM184B TMEM209 TMEM231 TMEM254 TMEM267 TMEM268 TMEM37 TMEM47 TMEM53 TMEM87A TMEM92 TMEM97 TNFRSF12A
TNFRSF1B TNFSF12 TNFSF12-TNFSF13 TNFSF13 TNIP1 TNKS2 TNNC1 TNPO3 TNRC18 TNS1 TOB1 TOR1AIP2 TP53 TP53I11 TPBG TPD52L1 TPM3 TPM4 TPRG1L TPST1 TRAK2 TRANK1 TRIB3 TRIM14 TRIM21
TRIM29 TRIM31 TRIM33 TRIM66 TRIOBP TRIP13 TRIT1 TRMU TROAP TRPS1 TSN TSNAX TSPAN1 TSPAN13 TSPYL1 TSPYL6 TSSK6 TST TTF2 TTLL12 TTPAL TUBA1A TUBA1B TUBA1C TUBB
TUBB4B TUBB6 TUBE1 TULP4 TUSC2 TXLNG TXN TXNIP U2AF1L4 UBA7 UBASH3B UBD UBE2L6 UCP2 UFC1 UGT1A10 UGT1A7 UGT1A8 UGT1A9 ULBP1 ULBP2 ULBP3 ULK1 UNC5B UNC5CL
UPK3B UQCC1 UQCC2 USH1C USP3 USP37 USP4 USPL1 UTP23 VAMP5 VAV2 VCP VEGFA VEGFB VEGFC VGF VIM VIPR1 VLDLR VMA21 VPS33A VTI1B VTN VWA5A WASL
WDR35 WDR44 WDR45B WFS1 WNT10B XBP1 XPNPEP3 XPOT XRRA1 XXYLT1 YARS1 YBX1 YOD1 YRDC YWHAQ YY2 ZBTB37 ZBTB43 ZBTB9 ZC3H12C ZC3H15 ZC3H6 ZCCHC9 ZDHHC2 ZEB1
ZFAND1 ZFP41 ZIC2 ZKSCAN2 ZKSCAN8 ZMYM5 ZNF217 ZNF23 ZNF239 ZNF263 ZNF280C ZNF354A ZNF383 ZNF397 ZNF419 ZNF438 ZNF449 ZNF473 ZNF488 ZNF507 ZNF557 ZNF558 ZNF598 ZNF652 ZNF655
ZNF773 ZNF791 ZNF821 ZNF839 ZNG1A ZNG1B ZNG1C ZNG1E ZNG1F ZP3 ZSCAN29 ZW10 ZWILCH ZWINT ZXDC ZZEF1

Gene list: PMC6172843-13059 2018 1523 MOESM6 ESM.xls-Sheet1-Table S5 mRNAs Variation Abundance 1 5-Fold In YBX1-knockdown BGC-823 Cells YBX1
Study: PMC6172843
